microRNA set: EID1
Species: Homo sapiens
Database: miEAA, NPInter precursor

microRNAs (2):
hsa-mir-194-2, hsa-mir-196a-2
